# nuclear migration (GO:0007097)

Organism: Caenorhabditis elegans
Source: WormEnrichr library GO Biological Process GeneRIF Predicted zscore
Set type: genes predicted for the term from their co-expression with genes already linked to it

Genes (200):
noah-2, cdh-9, dsh-1, ncam-1, aat-3, egl-30, unc-112, wdfy-3, gei-8, kal-1, rsf-1, ldb-1, tol-1, C16H3.3, spc-1, lrk-1, D2005.6, lgl-1, K09F5.6, rpm-1, tmc-2, rrc-1, unc-33, R03H10.2, fhod-1,
sma-9, mig-6, cdh-3, sup-26, mig-10, hsp-3, frm-5.1, dys-1, chts-1, cam-1, ajm-1, ZK287.1, rga-9, dex-1, hst-3.2, ttyh-1, ced-11, nab-1, slo-1, igcm-1, sec-16A.2, Y75B8A.6, sax-3, F43B10.1, W03G11.4,
T28D6.4, F39C12.1, F46H5.4, agr-1, sup-12, ltd-1, F20C5.6, arrd-25, max-1, cnt-2, asd-2, unc-6, shn-1, unc-70, cutl-28, madd-2, Y64G10A.7, sdn-1, lron-11, blmp-1, Y67D8C.9, syg-2, clec-78, daf-19, chd-3,
ifa-3, mig-38, sor-1, gei-4, rgl-1, ttbk-7, W06H8.6, tln-1, hum-4, clc-8, wrk-1, lin-17, ddr-1, osg-1, W01C8.5, atf-2, sma-1, F47G4.4, bicd-1, apl-1, F53B3.5, C46C2.2, cdh-1, dpy-21, Y39G10AR.11,
atgp-1, lin-59, bed-2, tag-278, egl-46, jac-1, igcm-3, let-526, afd-1, zoo-1, chd-7, fln-2, mab-20, hlb-1, ptr-25, pha-4, faxc-1, unc-44, frm-2, cbp-1, nsy-1, epi-1, hmr-1, syd-2, R09E10.5,
apa-2, ebax-1, alg-1, F33G12.6, F14B4.1, set-19, zag-1, nlr-1, vab-3, F10G8.8, coh-1, attf-4, F11D5.1, scd-1, rig-1, toca-1, klc-2, unc-83, dip-2, syd-9, unc-73, dlg-1, gogo-1, set-16, smp-1,
gap-2, lam-2, din-1, nhr-25, ptp-1, ceh-20, ceh-6, C06B8.7, miz-1, myrf-2, crb-1, C11E4.6, eri-12, lam-1, hbl-1, rga-2, dpy-27, dpy-22, zfp-1, ptp-3, ephx-1, F52G3.1, col-76, mig-15, ptrn-1,
ncx-3, C05A9.2, unc-5, lrch-1, grdn-1, dgn-1, bam-2, sup-37, unc-53, dep-1, cdh-4, F25F8.1, B0198.3, ten-1, jmjd-3.1, syg-1, fmi-1, lrp-2, elks-1, ddr-2, gldi-9, plx-2, magi-1, C02B10.3, ttx-1
